Gene set: abnormal plasma cell morphology
Species: Mus musculus (genes given as human orthologs)
Database: Harmonizome dataset MPO Gene-Phenotype Associations
Description: any structural anomaly of a terminally differentiated, post-mitotic, short-lived cell of the B cell lineage devoted to producing large amounts of immunoglobulin (Mammalian Phenotype Ontology, MP_0002439)
Link: http://www.informatics.jax.org/searches/Phat.cgi?id=MP:0002439
Set type: phenotype
Association: gene-phenotype associations from phenotyping studies of knockout mice
Measurement: association by various assays depending on phenotype

Genes (51):
- BCL2L11 (BCL2 like 11)
- BLNK (B cell linker)
- CCR10 (C-C motif chemokine receptor 10)
- CD274 (CD274 molecule)
- CD36 (CD36 molecule (CD36 blood group))
- CD4 (CD4 molecule)
- CD84 (CD84 molecule)
- CEBPB (CCAAT enhancer binding protein beta)
- CEBPE (CCAAT enhancer binding protein epsilon)
- EEF1A2 (eukaryotic translation elongation factor 1 alpha 2)
- ESR1 (estrogen receptor 1)
- ETS1 (ETS proto-oncogene 1, transcription factor)
- FAS (Fas cell surface death receptor)
- FASLG (Fas ligand)
- FBN1 (fibrillin 1)
- GALNT1 (polypeptide N-acetylgalactosaminyltransferase 1)
- GPR183 (G protein-coupled receptor 183)
- ICOS (inducible T cell costimulator)
- IGHM (immunoglobulin heavy constant mu)
- IL10 (interleukin 10)
- IL2 (interleukin 2)
- IL2RB (interleukin 2 receptor subunit beta)
- IL2RG (interleukin 2 receptor subunit gamma)
- IRF4 (interferon regulatory factor 4)
- IRF8 (interferon regulatory factor 8)
- JAK1 (Janus kinase 1)
- JCHAIN (joining chain of multimeric IgA and IgM)
- LAT (linker for activation of T cells)
- LILRB4 (leukocyte immunoglobulin like receptor B4)
- LYN (LYN proto-oncogene, Src family tyrosine kinase)
- MADCAM1 (mucosal vascular addressin cell adhesion molecule 1)
- MTOR (mechanistic target of rapamycin kinase)
- NFIL3 (nuclear factor, interleukin 3 regulated)
- NFKB2 (nuclear factor kappa B subunit 2)
- NKX2-3 (NK2 homeobox 3)
- PRDM1 (PR/SET domain 1)
- PRKCD (protein kinase C delta)
- PRKDC (protein kinase, DNA-activated, catalytic subunit)
- PTPN6 (protein tyrosine phosphatase non-receptor type 6)
- PTPRC (protein tyrosine phosphatase receptor type C)
- RASGRP1 (RAS guanyl releasing protein 1)
- RASSF5 (Ras association domain family member 5)
- RGS1 (regulator of G protein signaling 1)
- SH2D1A (SH2 domain containing 1A)
- SIGLEC10 (sialic acid binding Ig like lectin 10)
- TANK (TRAF family member associated NFKB activator)
- TNFRSF17 (TNF receptor superfamily member 17)
- TNFSF15 (TNF superfamily member 15)
- TNIP1 (TNFAIP3 interacting protein 1)
- WAS (WASP actin nucleation promoting factor)
- ZC3H12A (zinc finger CCCH-type containing 12A)
